GO term: pyruvate decarboxylation to acetyl-CoA
Species: Bos taurus
Database: Gene Ontology annotations
Description: The chemical reactions and pathways resulting in the formation of acetyl-CoA from pyruvate.  In most organisms, this pathway links glycolysis to the TCA cycle, by a series of three reactions carried out by a multisubunit complex called the 'pyruvate dehydrogenase complex', even though pyruvate dehydrogenase activity describes only one of those reactions. The combination of the three reactions can be summarized as: pyruvate + coenzyme A + NAD+ -> acetyl-CoA + CO2 + NADH.
Identifier: GO:0006086
Synonyms: acetyl-CoA anabolism from pyruvate; acetyl-CoA biosynthetic process from pyruvate; acetyl-CoA formation from pyruvate; acetyl-CoA synthesis from pyruvate; oxidative decarboxylation of pyruvate; pyruvate dehydrogenase pathway
Parent terms: is a acetyl-CoA biosynthetic process; is a pyruvate metabolic process; part of aerobic respiration
Aspect: biological process
Evidence codes: IBA biological aspect of ancestor; IEA electronic annotation; ISS sequence or structural similarity

Genes annotated directly (6):
- DLAT (dihydrolipoamide S-acetyltransferase): involved in, IEA; ISS
- DLD (dihydrolipoamide dehydrogenase): involved in, ISS; IEA
- PDHA1 (pyruvate dehydrogenase E1 subunit alpha 1): involved in, IEA; ISS; IBA
- PDHA2 (pyruvate dehydrogenase E1 subunit alpha 2): involved in, IEA
- PDHB (pyruvate dehydrogenase E1 subunit beta): involved in, IEA; ISS; IBA
- PDHX (pyruvate dehydrogenase complex component X): involved in, IEA
